Organism: Homo sapiens
Source: Enrichr library GeDiPNet 2023
Set type: genes associated with a disease
Resource: http://gedipnet.bicnirrh.res.in/

Genes (10):
STXBP1, SCN9A, RAPGEF2, POMC, SAMD12, SIK1, SCN1A, PMP22, SLC25A22, TNRC6A

Gene list: Myoclonic Encephalopathy
